Relations of Homo sapiens NDUFS4 in MSigDB transcription factor motif sets, through Pathway Commons

NDUFS4 has its expression controlled by FOXO4; MAZ; RFX1; RXRB; SMAD1; TCF3; TFCP2.